microRNA set: ASCL1
Species: Homo sapiens
Database: miEAA, TransmiR Transcription factors precursor

microRNAs (47):
- hsa-mir-10396a
- hsa-mir-12136
- hsa-mir-1257
- hsa-mir-211
- hsa-mir-2355
- hsa-mir-3158-1
- hsa-mir-3179-1
- hsa-mir-3179-2
- hsa-mir-3179-3
- hsa-mir-3188
- hsa-mir-339
- hsa-mir-3605
- hsa-mir-3648-2
- hsa-mir-3680-1
- hsa-mir-4304
- hsa-mir-4429
- hsa-mir-4436a
- hsa-mir-4473
- hsa-mir-4485
- hsa-mir-4516
- hsa-mir-4531
- hsa-mir-4644
- hsa-mir-4646
- hsa-mir-4648
- hsa-mir-4664
- hsa-mir-4688
- hsa-mir-4750
- hsa-mir-4794
- hsa-mir-4796
- hsa-mir-5188
- hsa-mir-568
- hsa-mir-5685
- hsa-mir-5692c-2
- hsa-mir-6075
- hsa-mir-646
- hsa-mir-663a
- hsa-mir-6753
- hsa-mir-6762
- hsa-mir-6772
- hsa-mir-6802
- hsa-mir-6803
- hsa-mir-6804
- hsa-mir-6829
- hsa-mir-6842
- hsa-mir-7-3
- hsa-mir-7847
- hsa-mir-8089
